Organism: Homo sapiens
Source: miEAA, GO Annotations indirect mature

microRNAs (56):
hsa-miR-10a-3p hsa-miR-1275 hsa-miR-1296-3p hsa-miR-1321 hsa-miR-2276-5p hsa-miR-302c-5p hsa-miR-339-5p hsa-miR-3679-3p hsa-miR-3925-3p hsa-miR-4271 hsa-miR-4428 hsa-miR-4433a-3p hsa-miR-4433b-3p hsa-miR-4446-5p hsa-miR-4447 hsa-miR-4472 hsa-miR-4481 hsa-miR-4510 hsa-miR-4525 hsa-miR-4533 hsa-miR-4665-5p hsa-miR-4723-5p hsa-miR-4725-3p hsa-miR-4739 hsa-miR-4745-5p
hsa-miR-4747-5p hsa-miR-4756-5p hsa-miR-4779 hsa-miR-495-3p hsa-miR-5010-5p hsa-miR-5196-5p hsa-miR-552-5p hsa-miR-5584-3p hsa-miR-5688 hsa-miR-5698 hsa-miR-6127 hsa-miR-6129 hsa-miR-6130 hsa-miR-6133 hsa-miR-625-5p hsa-miR-642a-5p hsa-miR-665 hsa-miR-6748-3p hsa-miR-6758-5p hsa-miR-6780b-5p hsa-miR-6783-5p hsa-miR-6825-5p hsa-miR-6870-5p hsa-miR-6873-5p hsa-miR-6892-3p
hsa-miR-7-1-3p hsa-miR-7-2-3p hsa-miR-7106-5p hsa-miR-7111-5p hsa-miR-765 hsa-miR-766-3p

microRNA set: proximal/distal axis specification (GO:0009946)
